Organism: Xenopus tropicalis
Source: Alliance of Genome Resources disease annotations
Evidence codes: IEA electronic annotation

Associated genes (2):
- banf1 (barrier to autointegration nuclear assembly factor 1): implicated via orthology, IEA based on BANF1 (Hsa), baf (Dme), baf-1 (Cel)
- banf2 (BANF family member 2): implicated via orthology, IEA based on baf (Dme), baf-1 (Cel)

Disease: Nestor-Guillermo progeria syndrome
A progeroid syndrome that is characterized by lipoatrophy, osteoporosis, and very severe osteolysis. Patients have no cardiovascular impairment, diabetes mellitus, or hypertriglyceridemia, but suffer profound skeletal abnormalities that affect their quality of life and that has material basis in homozygous mutation in the BANF1 gene on chromosome 11q13. Onset is after 2 years of age.
Identifier: DOID:0081334
Synonyms: NGPS; PROGERIA SYNDROME, CHILDHOOD-ONSET, WITH OSTEOLYSIS; PSCOO
Parent terms: is a autosomal recessive disease; is a progeroid syndrome; is a Progeria Syndrome, Childhood-Onset; is a Osteolysis
